GO term: female gonad development
Species: Gallus gallus
Database: Gene Ontology annotations
Description: The process whose specific outcome is the progression of the female gonad over time, from its formation to the mature structure.
Identifier: GO:0008585
Parent terms: is a gonad development; part of development of primary female sexual characteristics
Child terms with annotated genes: ovarian follicle development (11); ovulation from ovarian follicle (1); ovarian follicle atresia (2); luteinization (3); luteolysis (2)
Aspect: biological process
Evidence codes: IBA biological aspect of ancestor; IEA electronic annotation; IEP expression pattern

Genes annotated directly (2):
- TGFB2 (transforming growth factor beta 2): involved in, IEP PMID:11884076
- CYP19A1 (cytochrome P450 family 19 subfamily A member 1): involved in, IEP PMID:16005453; IBA

Genes annotated directly: involved in, IEA (4):
- NUP107 (nucleoporin 107)
- NR5A1 (nuclear receptor subfamily 5 group A member 1)
- NR2F2 (nuclear receptor subfamily 2 group F member 2)
- QSOX2 (quiescin sulfhydryl oxidase 2)

Further genes annotated to more specific terms (18):
- INHBA (inhibin beta A subunit)
- NRIP1 (nuclear receptor interacting protein 1)
- SLIT3 (slit guidance ligand 3)
- SLIT2 (slit guidance ligand 2)
- CEBPB (CCAAT/enhancer binding protein beta)
- EIF2B2 (eukaryotic translation initiation factor 2B subunit beta)
- EIF2B4 (eukaryotic translation initiation factor 2B subunit delta)
- NPR2 (natriuretic peptide receptor 2)
- LEP (leptin)
- TGFB1 (transforming growth factor beta 1)
- FSHR (follicle stimulating hormone receptor)
- HYAL3 (hyaluronoglucosaminidase 3)
- NPPC (natriuretic peptide C)
- LHCGR (luteinizing hormone/choriogonadotropin receptor)
- KIT (KIT proto-oncogene, receptor tyrosine kinase)
- FSHB (follicle stimulating hormone beta subunit)
- EIF2B5 (eukaryotic translation initiation factor 2B subunit epsilon)
- FZD4 (frizzled class receptor 4)
